Organism: Homo sapiens
Source: miEAA, TransmiR Transcription factors precursor

microRNAs (11):
- hsa-mir-3679
- hsa-mir-200c
- hsa-mir-4485
- hsa-mir-26b
- hsa-mir-6726
- hsa-mir-6752
- hsa-mir-10396a
- hsa-mir-7976
- hsa-mir-3648-2
- hsa-mir-6825
- hsa-mir-6736

microRNA set: NR5A2
